Organism: Drosophila melanogaster
Source: Alliance of Genome Resources disease annotations
Evidence codes: IEA electronic annotation

Associated genes (1):
- Fer3HCH (Ferritin 3 heavy chain homologue): implicated via orthology, IEA based on FTH1 (Hsa)

Disease: hemochromatosis type 5
A hemochromatosis that has material basis in heterozygous mutation in the FTH1 gene on chromosome 11q12.
Identifier: DOID:0111031
Synonyms: FTH1-associated iron overload; FTH1-related iron overload; HEREDITARY HEMOCHROMATOSIS TYPE 5; HFE5; iron overload, autosomal dominant
Parent terms: is a hemochromatosis
